GO term: dynein complex
Species: Danio rerio
Database: Gene Ontology annotations
Description: Any of several large complexes that contain two or three dynein heavy chains and several light chains, and have microtubule motor activity.
Identifier: GO:0030286
Parent terms: is a microtubule associated complex; is a catalytic complex
Child terms with annotated genes: axonemal dynein complex (8); cytoplasmic dynein complex (11)
Aspect: cellular component
Evidence codes: IBA biological aspect of ancestor; IEA electronic annotation

Genes annotated directly (2):
- dnah1 (dynein, axonemal, heavy chain 1): part of, IEA; IBA
- dnah10 (dynein axonemal heavy chain 10): part of, IEA; IBA

Genes annotated directly: part of, IEA (13):
- dnal4a (dynein, axonemal, light chain 4a)
- dnah9 (dynein, axonemal, heavy chain 9)
- dnah9l (dynein, axonemal, heavy polypeptide 9 like)
- dnah3 (dynein axonemal heavy chain 3)
- dnah12 (dynein, axonemal, heavy chain 12)
- dnah5l (dynein, axonemal, heavy chain 5 like)
- dnah7 (dynein, axonemal, heavy chain 7)
- dync2h1 (dynein cytoplasmic 2 heavy chain 1)
- dnah6 (dynein, axonemal, heavy chain 6)
- si:dkey-233k19.3 (si:dkey-233k19.3)
- dnah2 (dynein, axonemal, heavy chain 2)
- dnhd1 (dynein heavy chain domain 1)
- dnah5 (dynein, axonemal, heavy chain 5)

Further genes annotated to more specific terms (15):
- dnai2b (dynein, axonemal, intermediate chain 2b)
- dnai4 (dynein axonemal intermediate chain 4)
- drc1 (dynein regulatory complex subunit 1 homolog (Chlamydomonas))
- drc2 (dynein regulatory complex subunit 2)
- dync1i1a (dynein cytoplasmic 1 intermediate chain 1a)
- dync1i1b (dynein cytoplasmic 1 intermediate chain 1b)
- dync1i2a (dynein, cytoplasmic 1, intermediate chain 2a)
- dync1i2b (dynein, cytoplasmic 1, intermediate chain 2b)
- dync1li1 (dynein, cytoplasmic 1, light intermediate chain 1)
- dync1li2 (dynein, cytoplasmic 1, light intermediate chain 2)
- dync2i1 (dynein 2 intermediate chain 1)
- dync2li1 (dynein, cytoplasmic 2, light intermediate chain 1)
- dynlt1b (dynein light chain Tctex-type 1b)
- dynlt2b (dynein light chain Tctex-type 2B)
- dynlt5 (dynein light chain Tctex-type family member 5)
